# EGR1 (early growth response 1)

Organism: Homo sapiens
Source: ChEA3, GTEx co-expression library
Content: the 300 genes whose expression follows the factor's most closely across GTEx samples

Co-expressed genes (300):
FOS, IER2, FOSB, JUNB, JUN, NR4A1, BTG2, ZFP36, SOCS3, ATF3, JUND, DUSP1, CCN1, CSRNP1, EGR3, NFKBIZ, MYC, PPP1R15A, MCL1, NPAS4, CCNL1, EGR2, RGS16, PPP1R15B, KLF6,
EGR4, TRIB1, SERTAD1, GADD45B, MAFF, MMP19, SNORA48, CDKN1A, TRA2B, LMNA, MIDN, DCUN1D3, KLF10, MIR22HG, DUSP6, ARL5B, DLC1, ID4, MAP3K8, IRF2BPL, SNAI1, CDON, SPRY4, GEM, BMP2,
MIDEAS, CH25H, PLK3, HBEGF, ID3, ADAMTS1, HNRNPA0, SLC25A25, KLF11, SNORA63B, ZFP36L2, SRSF3, MYADM, BOC, OLFML1, NR4A3, ZBTB21, RNF122, DDX3X, HAS1, PEX11B, TIPARP, SERTAD3, SELE, KLF4,
THBD, SRSF7, GAS1, SIK1, SNORA81, CREB3L2, ID1, ZNF331, RNF34, ERF, SKIL, FOSL2, KDM6B, PFDN6, KLF2, PER1, PIM1, GLT8D2, IL6, PNRC1, MT1JP, EMCN, MAPK1IP1L, DDX47, SLFN11,
IRF2BP2, ACOT8, BHLHE40, HGSNAT, SDC2, SOX17, CCL2, KDR, TTC28, ZFP36L1, DNAJC7, AFF4, CYB5D1, PINK1, APOLD1, PPIL4, MRPL28, FLT4, USP36, SNORA4, LTBP3, BABAM1, TSC22D2, HEG1, PRICKLE2-AS3,
WEE1, PLEKHG2, C1orf50, FOXRED1, ZNF559, NAP1L4, CINP, RHOB, RASL11A, EOLA1-DT, TCF7L1, PPRC1, PLA2R1, PSMD4, ZNF548, SOCS2, B3GNT9, MYLIP, RBMS1, UBL7, ZNF10, TSPAN4, PIGA, ZNF618, CEBPD,
AP3S2, DESI1, ADAMTS4, NRP1, FGF10, RPUSD3, GFPT2, SPRY1, TTC1, CCNT1, CAVIN2, CMC2, FZD6, HIC1, ZNF407-AS1, SLC12A4, VEGFC, CLCF1, ECM2, TCTN3, CCL8, BTBD19, ISLR, RNU4ATAC, SUCNR1,
NAB1, NPR1, POGLUT3, CMAS, IER3, STC1, SCAF8, C16orf89, CPQ, GARRE1, C11orf96, PODN, BID, COX18, CYBRD1, CCM2, AGPAT3, FBLN7, SNORA27, FAM110D, NFIL3, GLI3, MEGF6, SPRED2, EFNB2,
TXNL4A, LSM4, NFS1, MAN1C1, MAT2A, MAP2K2, PSME3IP1, DPPA3, CD93, MPI, MIEN1, SUGP1, ITPRIP, HSPA1B, MALAT1, KLF9, AMN1, SH3BP5L, DUSP5, HES1, CAV2, CCN2, SLC25A29, MBTPS1, TUSC2,
SPIDR, RNF157, FGFR1, LHFPL6, ECRG4, ELK3, VGLL4, UBE2M, FOSL1, SNORA63, BCLAF1, CITED2, ACOT13, SNORD10, TPI1, ZC3H12A, LINC01571, RYK, ADAMTS15, UBQLN4, LRIG3, GSE1, TGIF1, PKM, RTCA,
SNRK, NIF3L1, ELP3, EVC, TRIP6, ACBD5, DDA1, CRYGN, NLRP5, LARS2, PCMT1, EVC2, PTGS2, TM4SF1, SLIT3, PAM16, MRNIP, VCPIP1, TATDN3, CTSO, ITPK1, GHITM, ARMCX4, SENP6, SNORA52,
CHST14, H3-3B, CAPN10-DT, SNORD83B, PLAU, NACC1, IL11RA, ARV1, CHSY1, SLC26A4, FGF10-AS1, RAPH1, ELOB, TARS2, TCEAL9, MATN2, TAF1, POFUT2, PPFIBP1, TCTN2, NDUFAF1, PLVAP, NABP2, RNF220, NXT1
